Organism: Bos taurus
Source: Gene Ontology annotations
Aspect: molecular function
Evidence codes: IEA electronic annotation

Genes annotated directly: enables, IEA (6):
- ATP10B (ATPase phospholipid transporting 10B (putative))
- ATP8B1 (ATPase phospholipid transporting 8B1)
- LOC516849 (phospholipid-transporting ATPase FetA)
- ATP8B2 (ATPase phospholipid transporting 8B2)
- ATP10A (ATPase phospholipid transporting 10A (putative))
- ABCA3 (ATP binding cassette subfamily A member 3)

GO term: phosphatidylcholine flippase activity
Catalysis of the movement of phosphatidylcholine from the exoplasmic to the cytosolic leaflet of a membrane, using energy from the hydrolysis of ATP.
Identifier: GO:0140345
Synonyms: phosphatidylcholine flippase activity (exoplasmic to cytosolic leaflet)
Parent terms: is a phosphatidylcholine intramembrane carrier activity; is a glycerophospholipid flippase activity
